ZNF215 (zinc finger protein 215)
Homo sapiens, ChEA3 tissue library, prostate

Content: genes co-expressed with the factor in samples of this tissue

Co-expressed genes (300):
ZFP69B, ATG4C, EPHX4, KTI12, CCDC163, PARS2, ZSCAN20, CPLANE2, HENMT1, AUNIP, TOE1, CENPS, OSCP1, MMEL1, GPATCH3, ZNF691, DMBX1, DCLRE1B, C1orf216, AKR7A3, TLCD4-RWDD3, ZMYND12, TNNI3K, CENPS-CORT, SMIM1,
FAAHP1, CALML6, TEKT2, TFAP2E, ANO7L1, PPIH, SPAG17, LRRC40, ATXN7L2, FTH1P1, C1QTNF12, GPR3, MECR, GFI1, SPATA1, CIROZ, SVBP, GPR61, CORT, C1orf50, ZMYM1, RP11-490K7.4, PLPPR4, FAM167B, RP11-58A11.2,
TEX38, FPGT, ANKRD13C-DT, CCDC17, GIPC2, EXTL1, RP5-1052I5.2, PSRC1, TRMT13, BEST4, EFCAB7, IL23R, KIF17, BMP8A, RP4-740C4.5, CFAP276, AKR7L, HES5, MIIP, SYT6, SLC45A1, UTP11, PPM1J, FOXO6, FRRS1,
E2F2, RAD54L, PERM1, UBL4B, DFFB, RP11-767N6.2, RP4-635E18.9, IFT25, CFAP57, DYNLT4, C1orf210, TAFA3, RAB42, ELOCP19, KDF1, RPS15AP10, TBX15, TMIGD3, HCRTR1, MCOLN2, OXCT2, SIKE1, COL24A1, RHCE, MED18,
TRIT1, TSSK3, EXO5, RP5-864K19.6, FAM110D, ARMH1, KCNA3, DIRAS3, ST6GALNAC3, CD101, EVA1B, LSM10, RBP7, SMIM12, NPPA, DDX20, CYP4Z1, GPX7, PPP1R8, ZNF684, SASS6, CTRC, MUTYH, DISP3, KANK4,
PIGV, DIO1, ADORA3, GABRD, CD164L2, C1orf52, RP11-244H3.4, ZNF683, EXTL2, COA7, AP4B1, RSPO1, ZFP69, TRAPPC3, TAL1, CHD5, PLA2G5, AK2, FAM229A, MDS2, TYW3, ANKRD13C, FNDC5, DDX11L9, RTCA,
B3GALT6, BCL2L15, PRDM16, WDR47, BEND5, SLC66A1, CYB561D1, TTC4, PUSL1, TAF13, SLC25A34, FAM43B, CLCNKA, ST3GAL3, LZIC, CCDC24, PDIK1L, BMP8B, KCNQ4, PPIEL, PANK4, TAS1R3, FCN3, TRNAU1AP, PIGK,
AC008759.1, SLC30A2, UBIAD1, TP73, SCNN1D, PPCS, UBE2FP3, TNFRSF8, KCNA2, ST7L, C1orf174, RP5-1056L3.3, ZNF593, DCDC2B, AMIGO1, ADPRS, IAPP, YRDC, TMEM240, SYPL2, GJA4, UBE2J2, ERICH3, TEX46, RHBG,
CDKN2C, XKR8, C1orf122, AIRIM, TTF2, SF3A3, TMEM39B, HPCA, LRIF1, TNFRSF4, GJA9, TMEM201, EIF2B3, DPH2, PLEKHN1, ADGRB2, ZMYM6, MTF2, RER1, CLCC1, MAGOH, RP11-570L14.1, IL12RB2, KYAT3, THAP3,
C1orf159, FPGT-TNNI3K, LURAP1, RWDD3, TRIM45, SNX7, TMEM61, WNT4, GMEB1, UBXN10, TAF12, CSMD2, OVGP1, BCAS2, TMEM53, SLC2A7, RP11-345P4.6, RPA2, CCDC28B, DRAM2, MASP2, TNFRSF18, FAF1, MED8, MYCL,
CDC7, MMP23B, BDKRB1, TSLIG1, DPH5, DNAJC6, TMEM52, ZSWIM5, HPDL, WRAP73, SNIP1, CD58, SLC6A17, AK5, KLHL27, PPIE, CFAP144, TXNDC12, IQCC, SLC35E2A, SSU72, ANKRD65, GTF2B, RHBDL2, DNASE2B,
ITGB3BP, PTPN22, CAMTA1, ZNF485, CFL1P6, RP11-486B10.4, AGMAT, HTR1D, ATP6V0B, ORC1, ZBTB48, MRPL20, HES4, CTH, CPTP, PRPF38A, WARS2, ZYG11A, SLC1A7, ZBTB17, RPF1, STIL, GRIK3, CCDC18, LAMTOR5
